# Azoospermia

Organism: Homo sapiens
Source: Harmonizome dataset DISEASES Experimental Gene-Disease Association Evidence Scores 2025
Set type: disease
Association: gene-disease associations by integrating evidence from experimental studies
Measurement: genetic association by data aggregation from genome-wide association and other genetic association studies

A condition of suboptimal concentration of SPERMATOZOA in the ejaculated SEMEN to ensure successful FERTILIZATION of an OVUM. In humans, oligospermia is defined as a sperm count below 20 million per milliliter semen. (Experimental Factor Ontology, EFO_0000279)

Genes (10):
- MORN1 (MORN repeat containing 1)
- RER1 (retention in endoplasmic reticulum sorting receptor 1)
- TNFRSF14 (TNF receptor superfamily member 14)
- HES5 (hes family bHLH transcription factor 5)
- PEX10 (peroxisomal biogenesis factor 10)
- PLCH2 (phospholipase C eta 2)
- PANK4 (pantothenate kinase 4 (inactive))
- SOX5 (SRY-box transcription factor 5)
- SIRPA (signal regulatory protein alpha)
- SIRPG (signal regulatory protein gamma)
